single-stranded DNA helicase activity (GO:0017116)
Mus musculus, miEAA, GO Annotations indirect mature

microRNAs (21):
mmu-miR-101c, mmu-miR-10a-5p, mmu-miR-10b-5p, mmu-miR-1195, mmu-miR-1199-5p, mmu-miR-136-5p, mmu-miR-17-5p, mmu-miR-201-5p, mmu-miR-24-3p, mmu-miR-290a-5p, mmu-miR-292a-5p, mmu-miR-298-5p, mmu-miR-301b-3p, mmu-miR-3089-5p, mmu-miR-3099-3p, mmu-miR-339-5p, mmu-miR-681, mmu-miR-706, mmu-miR-709, mmu-miR-804, mmu-miR-876-5p
